Organism: Mus musculus
Source: miEAA, GO Annotations indirect mature

microRNAs (15):
- mmu-miR-183-5p
- mmu-miR-297a-5p
- mmu-miR-3069-5p
- mmu-miR-3470a
- mmu-miR-34a-5p
- mmu-miR-34b-5p
- mmu-miR-34c-5p
- mmu-miR-449a-5p
- mmu-miR-449b
- mmu-miR-449c-5p
- mmu-miR-466d-5p
- mmu-miR-466i-5p
- mmu-miR-466k
- mmu-miR-466l-5p
- mmu-miR-703

microRNA set: regulation of signaling (GO:0023051)
